# FOXD4L1 (forkhead box D4 like 1)

Organism: Homo sapiens
Source: ChEA3 tissue library, cervix
Content: genes co-expressed with the factor in samples of this tissue

Co-expressed genes (300):
RP1-13D10.2, DACT2, PTDSS2, FOXD4L3, AHRR, FOXD4, RBP4, RP1-13D10.3, KRI1, GLCCI1, AP000350.10, GLRXP3, CTD-2054N24.1, RHBDD3, MAOB, BCRP3, CATSPER3, PQBP1, RP4-595K12.1, PRR22, CT45A1, HGH1, GRAMD4, KRT8P36, KRT8P31,
PRG4, CTD-2228K2.1, RP11-133N21.7, INHA, NADK, EIF3CL, RP5-860F19.8, BRIX1, RPP25, EEF1GP1, PPIAP31, EEF1A1P32, YWHABP2, RP11-183G22.1, ALPP, LDHAP7, FGL1, IMP4, RP11-307P22.1, KRT18P65, CETP, PES1, TMED1, CALCR, AC104534.3,
SULT4A1, SPATA31F1, ALG1, TRIM28, MRPL40P1, DDT, RP11-42D20.1, LDHAP3, GAPDHP40, C20orf141, KRT18P64, AIMP2, ASCC2, PELP1, ITPA, RP11-173A6.2, TIMM44, RPSAP63, DHX34, FGG, AP000354.2, CLASRP, PTGS1, WDR6, STS,
GAPDHP74, KRT8P45, BMP2, KRT18P10, SCX, TUBBP2, ARMC6, NKRF, RP4-725G10.3, CT45A5, KRT8P8, HPDL, ACTA1, ATP5F1AP2, PRAME, TENT4A, ASS1P6, KRT18P40, CCT5P2, MYO5BP2, QSOX2, RPL7AP8, RP11-372E1.1, ENTR1, RPL7AP4,
BOP1, HNRNPA1P69, TBPL2, RPSAP45, KRT8P48, KRT8P1, ANKH, SAFB2, C1QTNF12, AIFM2, HIRA, PUF60, PPAN, RP11-793I11.1, SAFB, FTH1P21, NCLN, HNRNPA1P44, DYNC2I2, ASS1P10, KNOP1P5, RP11-815N9.2, SUCLA2P1, PATZ1, NSUN2,
PPIAP33, CTC-457E21.5, LBP, TRMT1, KRT8P49, RPSAP54, RP11-219G10.1, ENTREP1, HNRNPA1P55, HDHD5, DUS3L, AC005017.2, TRMU, RPL4P1, HSPB8, KRT18P1, GMDS, BASP1, SLC29A2, CLUH, MTARC1, FOXD4L4, IFRD2, FGB, WASH7P,
DHX30, RP11-104G3.7, PPT2, SURF6, CCT5, MYBBP1A, FOXD4L6, RP11-382M14.1, RP11-84O12.2, ACP2, GAPDHP2, ELAC2, MAF1, RP11-494M8.1, CHST13, RP11-468N14.11, P3H4, AC021016.7, KRT18P13, MBD3, PDE1A, NOP2, EIF4A1P9, PTGES2, RPSAP53,
KRT18P23, SRRT, KRT8P14, RBM10, CLCN7, RP11-589F5.4, KRT18P28, PHETA2, RPSAP32, DPH2, UBTF, GFUS, NPM1P51, GBA1, RBBP6, RP11-393N4.2, FBN2, RPL37P2, SMPD4, TAF1C, ATF4P1, ATF4P2, RPL36A, VAX2, MINPP1,
MTND6P22, ACTR5, RPSAP47, AC007163.1, UBE2SP1, THEM6, SCCPDH, PKN3, AKR7A3, INPPL1, HSP90AA6P, KRT18P11, KRT18P25, SLTM, RPL8, CYC1, CTD-2325A15.3, KRT18P47, YBX1P6, E2F3, DDX49, MEN1, DAZAP1, ASS1P9, KRT8P32,
SLC35C1, RP4-583P15.15, NPM1P11, ANAPC2, SDR39U1, HNRNPA1P58, SART1, RPL13AP23, CORT, POLR3H, CTA-268H5.9, SLC25A6P2, RP11-34P1.2, ATF4, DDX31, TMEM97, EEF1A1P14, SNAPC4, TMED3, FAM156B, SPOUT1, RPSAP49, UBALD1, FBXO46, MTUS1,
EEF1A1P12, CCT5P1, TRMT2A, SLC22A3, MTCO1P42, PHYHIP, REXO4, SDHAP3, DDX39A, CPSF7, RPL7AP71, DPP7, EIF3B, AFG2B, CSTF2, KCNH4, DHCR7, SYVN1, GOLPH3, SSNA1, INO80B-WBP1, AC093838.4, AC097713.5, RP11-115A15.2, ILF3,
RP11-158N24.1, RAF1, YDJC, DHX37, TFCP2, NFYC, PSMC3, RPSAP3, LYG1, MAN1B1, DHX9, SIX2, MRPS26, GPS2P1, NONO, CYP2C18, FARSA, COL4A5, PPIAP14, TAF6L, KIF22, QRICH1, PPIAP19, KHSRP, YARS2
